Cell type: Hematopoietic cell, Liver
Species: Homo sapiens
Database: CellMarker 2.0
Cell Ontology: CL:0000988
Papers: VE-cadherin expression allows identification of a new class of hematopoietic stem cells within human embryonic liver. Blood 2010 (PMID 20693433) | Mesenchymal progenitor cells in mouse foetal liver regulate differentiation and proliferation of hepatoblasts. Liver international : official journal of the International Association for the 2013 (PMID 24238062) | Human hepatic progenitor cells express hematopoietic cell markers CD45 and CD109. International journal of medical sciences 2014 (PMID 24396288)
Tissue: Liver
Condition: normal

Marker genes (5):
- CD109 (CD109 molecule): experiment (PMID 24396288)
- CD34 (CD34 molecule): experiment (PMID 20693433)
- PTPRC (protein tyrosine phosphatase receptor type C): reported as CD45; experiment (PMID 20693433, 24238062, 24396288)
- TER119: experiment (PMID 24238062)
- TFRC (transferrin receptor): reported as CD71; experiment (PMID 24238062)
